Gene set: right bundle branch block
Species: Homo sapiens
Database: Harmonizome dataset DISEASES Text-mining Gene-Disease Association Evidence Scores
Set type: disease
Association: gene-disease associations from automated text-mining of biomedical literature
Measurement: association by text-mining

Genes (72):
SCN5A CA5B TRPM4 SCGB1D2 CHD4 NOTCH1 FBXO42 AOPEP PRKAG2 MSTO1 SGSM3 SUGP1 GJA5 DIS3 GPD1L SSNA1 TBX5 CNBP NAV1 NINJ1 IGLV2-14 USO1 IGLV2-8 EVC2 HRC
ZNF85 PIK3C2A ACADVL HVCN1 EVC HES2 LCK IRF6 TP53INP1 HNRNPK PLAT HLA-DOB DHDH SLC1A5 PDLIM1 KCNQ1 KLK15 PRIMA1 RYR2 EFS TNNT2 PTCH1 XIAP DMD FH
SCN3A CAPN3 ATP2C1 LY96 CD1C DES EMD SCN8A TNNI3 GOT1 XRCC6 GOT2 ACE HBE1 TRIM21 MB CDK2 SCN10A MPIG6B GGT1 ETV3 GAA
